Organism: Homo sapiens
Source: DISEASES (Jensen lab), knowledge channel; confidence from 1 to 5

Genes annotated directly (1):
- MECP2 (methyl-CpG binding protein 2): confidence 5, MedlinePlus

Term: syndromic X-linked intellectual disability Lubs type
A syndromic X-linked intellectual disability characterized by moderate to profound intellectual disability, infantile hypotonia, mild dysmorphic features, poor speech development, autistic features, seizures, progressive spasticity, and recurrent infections in males that has material basis in duplication or triplication of the MECP2 gene on chromosome Xq28.
Identifier: DOID:0060799
Synonyms: Lubs X-linked mental retardation syndrome; MECP2 duplication syndrome; MRXSL; syndromic X-linked intellectual developmental disorder, Lubs type; syndromic X-linked mental retardation, Lubs type; trisomy Xq28
Parent terms: is a syndromic X-linked intellectual disability; is a chromosomal duplication syndrome; is a gene duplication disease
